Organism: Homo sapiens
Source: Harmonizome dataset HMDB Metabolites of Enzymes
Set type: metabolite
Association: protein-metabolite associations by manual literature curation
Measurement: association by literature curation

Genes (34):
- LIPF (lipase F, gastric type)
- PNPLA3 (patatin like domain 3, 1-acylglycerol-3-phosphate O-acyltransferase)
- PNLIPRP2 (pancreatic lipase related protein 2 (gene/pseudogene))
- MGLL (monoglyceride lipase)
- CPT1B (carnitine palmitoyltransferase 1B)
- LIPE (lipase E, hormone sensitive type)
- LIPA (lipase A, lysosomal acid type)
- LIPG (lipase G, endothelial type)
- PLB1 (phospholipase B1)
- CETP (cholesteryl ester transfer protein)
- PNLIPRP1 (pancreatic lipase related protein 1)
- APOB (apolipoprotein B)
- MOGAT1 (monoacylglycerol O-acyltransferase 1)
- SLC27A1 (solute carrier family 27 member 1)
- CEL (carboxyl ester lipase)
- LPL (lipoprotein lipase)
- APOE (apolipoprotein E)
- CPT2 (carnitine palmitoyltransferase 2)
- APOA4 (apolipoprotein A4)
- APOA1 (apolipoprotein A1)
- PNPLA4 (patatin like domain 4, phospholipase and triacylglycerol lipase)
- DGAT1 (diacylglycerol O-acyltransferase 1)
- DGAT2 (diacylglycerol O-acyltransferase 2)
- CES1 (carboxylesterase 1)
- MTTP (microsomal triglyceride transfer protein)
- LIPC (lipase C, hepatic type)
- MOGAT3 (monoacylglycerol O-acyltransferase 3)
- APOC3 (apolipoprotein C3)
- CD36 (CD36 molecule (CD36 blood group))
- PNLIP (pancreatic lipase)
- MOGAT2 (monoacylglycerol O-acyltransferase 2)
- APOA5 (apolipoprotein A5)
- CPT1A (carnitine palmitoyltransferase 1A)
- P4HB (prolyl 4-hydroxylase subunit beta)

Set: TG(16:0/24:0/18:3(9Z,12Z,15Z))
Link: http://www.hmdb.ca/metabolites/HMDB44018
